Organism: Mus musculus
Source: Gene Ontology annotations
Aspect: biological process
Evidence codes: IMP mutant phenotype; ISO sequence orthology

Genes annotated directly (1):
- Mcm9 (minichromosome maintenance 9 homologous recombination repair factor): involved in, IMP PMID:26300262; ISO

Further genes annotated to more specific terms (1):
- Rnaseh2a (ribonuclease H2, large subunit)

GO term: mismatch repair involved in maintenance of fidelity involved in DNA-dependent DNA replication
A mismatch repair process that corrects errors introduced that ensures the accuracy of DNA replication.
Identifier: GO:0070716
Parent terms: is a mismatch repair; part of DNA-templated DNA replication maintenance of fidelity
Child terms with annotated genes: ribonucleotide excision repair (1)
